Phenotype: Craniofacial hyperostosis
Species: Homo sapiens
Database: Human Phenotype Ontology gene annotations
Description: Excessive growth of the craniofacial bones.
Identifier: HP:0004493
Synonyms: Excessive bone growth of the skull and face; Hyperostosis of craniofacial bones; Increased ossification of craniofacial bones
Parent terms: is a Abnormality of the face; is a Cranial hyperostosis; is a Abnormal facial skeleton morphology
Child terms with annotated genes: Facial hyperostosis (6)

Genes with this phenotype in their diseases (24):
- KRAS (KRas proto-oncogene, GTPase): Encephalocraniocutaneous lipomatosis (ORPHA:2396, frequent)
- SMAD4 (SMAD family member 4): Myhre syndrome (ORPHA:2588, very frequent)
- TNFRSF11A (TNF receptor superfamily member 11a): Dysosteosclerosis (ORPHA:1782, very frequent)
- SP7 (Sp7 transcription factor): Craniodiaphyseal dysplasia (ORPHA:1513, very frequent)
- LRP5 (LDL receptor related protein 5): Endosteal hyperostosis, Worth type (ORPHA:2790, very frequent)
- ERCC3 (ERCC excision repair 3, TFIIH core complex helicase subunit): Xeroderma pigmentosum (ORPHA:910, occasional)
- NOTCH3 (notch receptor 3): Lateral meningocele syndrome (ORPHA:2789, frequent)
- FLNA (filamin A): Melnick-Needles syndrome (ORPHA:2484, frequent)
- FGFR1 (fibroblast growth factor receptor 1): Encephalocraniocutaneous lipomatosis (ORPHA:2396, frequent)
- ERCC2 (ERCC excision repair 2, TFIIH core complex helicase subunit): Xeroderma pigmentosum (ORPHA:910, occasional)
- TBXAS1 (thromboxane A synthase 1): Ghosal hematodiaphyseal dysplasia (ORPHA:1802, very frequent)
- DDB2 (damage specific DNA binding protein 2): Xeroderma pigmentosum (ORPHA:910, occasional)
- SOST (sclerostin): Sclerosteosis (ORPHA:3152, very frequent); Craniodiaphyseal dysplasia (ORPHA:1513, very frequent); craniodiaphyseal dysplasia, autosomal dominant (OMIM:122860, 1/1)
- GJA1 (gap junction protein alpha 1): Craniometaphyseal dysplasia (ORPHA:1522, very frequent)
- ANKH (ANKH inorganic pyrophosphate transport regulator): Craniometaphyseal dysplasia (ORPHA:1522, very frequent)
- GNAS (GNAS complex locus): McCune-Albright syndrome (OMIM:174800)
- LRP4 (LDL receptor related protein 4): Sclerosteosis (ORPHA:3152, very frequent)
- ERCC5 (ERCC excision repair 5, endonuclease): Xeroderma pigmentosum (ORPHA:910, occasional)
- RPS6KA3 (ribosomal protein S6 kinase A3): Coffin-Lowry syndrome (ORPHA:192, very frequent)
- ERCC4 (ERCC excision repair 4, endonuclease catalytic subunit): Xeroderma pigmentosum (ORPHA:910, occasional)
- SLC29A3 (solute carrier family 29 member 3): Dysosteosclerosis (ORPHA:1782, very frequent)
- XPC (XPC complex subunit, DNA damage recognition and repair factor): Xeroderma pigmentosum (ORPHA:910, occasional)
- XPA (XPA, DNA damage recognition and repair factor): Xeroderma pigmentosum (ORPHA:910, occasional)
- TCIRG1 (T cell immune regulator 1, ATPase H+ transporting V0 subunit a3): Dysosteosclerosis (ORPHA:1782, very frequent)

Further genes annotated to more specific terms (4):
- CTNNB1 (catenin beta 1)
- AKT1 (AKT serine/threonine kinase 1)
- PTDSS1 (phosphatidylserine synthase 1)
- AMER1 (APC membrane recruitment protein 1)
